microRNA set: Insig1
Species: Mus musculus
Database: miEAA, NPInter mature

microRNAs (6):
- mmu-miR-21a-3p
- mmu-miR-302a-3p
- mmu-miR-468-3p
- mmu-miR-540-3p
- mmu-miR-542-3p
- mmu-miR-98-5p
